Organism: Mus musculus
Source: MSigDB 2026.2.Mm, Mammalian Phenotype Ontology

Members (865):
Scd1, Sirt1, Itgb3, Dip2c, Csf1r, Asph, Mlh1, Vezt, Usp14, Ube2s, Tnfaip3, Rspo2, Dguok, Cpeb3, Ube3a, Abhd2, Nkx2-2, Ruvbl2, Helq, Cyp11b1, Vsx2, Sh3pxd2b, Ogdhl, Zp1, Hoxa13,
Nrg1, Mcidas, Adgrg6, Cftr, Nemp1, Hsf2bp, Vangl2, Il5, Bmal1, Actl6b, Khdc3, Il2rg, Mei1, Upf1, Zglp1, Gas2, Znhit1, Mfsd12, Dazl, Sycp3, Ncoa1, Hsd17b1, Terb2, Nrk, Hspa5,
Kmt2e, Fgf4, Lmx1a, Pdgfb, Dmd, Sox3, Ccnd2, Ncoa6, Insm2, Dll3, Psen1, Dlgap5, Parl, F13a1, Ptpn11, Kcnn3, Grid2, Airn, Mir505, Polg, Mga, Cep290, Rln1, Thra, Mcph1,
Ttc4, Zc3h4, Npm2, Ppp1r13l, Large1, Rspo1, Pdp1, Ptger2, Mmachc, Atp7b, Zc3hc1, Pla2g4a, Fetub, Spta1, Syce2, Sun1, Gh, Cyp19a1, Six6, Dmbx1, Acvr2a, Scfd1, Zfp296, B3galnt1, Ptx3,
Tpst1, Npy4r, Il4, Eif2s1, Tacr3, Vrk1, Nfia, Il11ra1, Rec8, Cask, Src, Atad2b, Slc13a1, Pxmp2, Ikbkg, Cul4a, Slc12a2, Igfbp7, Osbp, Acsl4, Dicer1, Chdh, Mlh3, Cep70, Bmp2,
Ggt1, Bmp4, Sulf2, Fancf, Mkrn3, Magel2, Ercc2, Dnmt3a, Il15, Prmt1, Tnfsf11, Antxr1, Efr3b, Ptgs1, Bcl2l1, Elavl2, Foxl2, Metap1, Fads2, Zrsr2, Btg4, Strada, Ttk, Tle6, Klf5,
Pomgnt1, Hmga2, Plg, Nr4a1, Rabl2, S1pr3, Emc10, Ovol1, Mcm8, Adrm1, Kmt2a, Fhl2, Cherp, Chuk, Ar, Fshr, Patz1, Hectd3, Scd2, Anpep, Kmt2b, Pank2, Fga, Adcy3, Hpgd,
Frmd3, Ambp, Polr1d, Irs2, Fancl, Tyrobp, Lsm2, Thumpd1, Socs5, Kif18a, Rfwd3, Slc30a1, Ebf2, Tinagl1, Lepr, Ddx46, Hoxa10, D930020B18Rik, Sh2b1, Drd2, Nacc1, Vdr, Chst10, Ddx47, Exo1,
Nfe2l2, Brca1, Lhb, Scarb1, Ntrk2, Slc11a2, Ahr, Zfp36l2, Dgat1, Gab3, Dnah11, Mcmdc2, Ercc6l, Fzd1, Wsb2, Eomes, Mad2l2, Prkar1a, Lpar3, Slx4, Oxt, Adm, Gabbr1, Kalrn, Cacna1a,
Cep250, Ythdc2, Spdya, Grem2, Siah1a, Mos, Ddr1, Prl3c1, Foxa2, Sycp2, Meikin, Tbcc, Nars1, Tm9sf5, Ido1, Ttpa, Adcyap1r1, Traf3ip2, Bdnf, Ccnd1, Ddc, Sharpin, Pin1, Syce3, Kbtbd2,
Btf3, Msh4, Defb19, Lats1, Itgb1, Ubap2l, Taf12, Trpc5, Hormad1, B4galt1, Cfap206, C3, Gja4, Ptch1, Cdk6, Mecom, Foxn1, Rnf111, Il3, Stat5a, Gm2044, Lipc, Crybb2, Ccnt2, Npc1,
Fgfr3, Zfp830, Afp, Dppa3, Jag2, Morc2b, Stox1, Mgat2, Mafb, Taf4b, Cops2, Lhx9, Kdm1b, Fndc9, Setd3, Hand1, Wee2, Tbx6, Wdr73, Per1, Abcg8, Apc, Axin1, Padi6, Slc6a6,
Rhobtb2, Ap3d1, Dnmt3l, Herc2, Cxxc1, Xrcc5, Npr2, Fst, Gas2l2, Gclm, Akr1c18, Ubr2, Nr1h2, Mpz, Ttc1, Pi4k2a, Nup155, Gmnc, Otc, Cnr1, Aire, Atxn7, Psmc4, Cbfa2t2, Taf13,
Nos3, Id2, Edaradd, Esr2, Zswim7, Ubb, Por, Gm13030, 4930447C04Rik, Aqp4, Polr2j, Stag3, Numbl, Lbr, D6Ertd527e, Sgo2a, Ntmt1, Smarcad1, Atr, Skil, Kiss1r, Ddr2, Lep, Tbccd1, Gtf2i,
Fgfr2, Nlrp14, Eif3f, Ash1l, Abcb4, Krt8, Gkn1, Ccs, Sult1e1, Rybp, Gpx4, Haus4, Scai, Inf2, Akap1, Ifngr1, Cdk4, Pth2, Wwtr1, Mcm9, Prdm9, Apaf1, Tbpl2, Tshb, Mbip,
Znhit2, Sod1, Tcf3, Gabrb1, Tent5b, Hsf2, Ndc1, Cenpb, Gnrh1, Dnmt1, Tomm20, Cpa2, Tet1, Dido1, Gdf9, Rad50, Gspt1, Clcn1, Tubgcp2, Cct8, Eif4e1b, Anapc7, Gcgr, Cga, Il6st,
Wnt7a, Sirt6, Ncoa2, Bmpr1b, Pcsk2, Pde3a, Rbpms2, Il11, Elovl5, Cbs, Egr1, Fbxo22, Prdm14, Cdkn1c, Nr5a2, Hr, Smc1b, Cenpv, Bmp15, Nlrp2, Cntd1, Crtc1, Epha1, Csf1, Zscan21,
Neurl1a, Tac2, Gatm, Eya1, Lhx8, Edn2, Prkce, Relb, Asb4, Nrarp, Ntf5, Dact1, Mre11a, Insl5, Nanos3, Meiob, Arv1, Psmc3, Marf1, Duox2, Pcyt1a, Cdkn1b, Hoxa5, Tmem248, Prpf4b,
Uhrf2, Sfrp4, Hfm1, Ube2j2, Cdc25b, Mst1r, Nos2, Dnd1, Top3b, Cebpb, Sry, Eif4e, Pttg1, Tex19.1, Sat1, Faap100, Fanca, Ddx21, Kpna6, Exosc10, Tyr, Sik3, Slc30a7, Ube2a, Pold2,
Spata22, Nadsyn1, Mir31, Enpp1, Cuzd1, Polr2b, Eif4h, Mir193b, Lsm14b, Greb1, Olfm1, Rad23b, Atf4, Il13, Eny2, Metrnl, Ptgfr, Rad51c, Lpin1, Zar1, Scube1, Ccnb3, Agr2, Pabpc1l, Ranbp9,
Cpa6, Il33, Pdcd7, Chsy3, Galnt3, Nr2c2, Cdc73, Chrna7, Nr2e1, Adamts1, Nr2f2, Tns1, Aspm, Pgr, Patl2, Spidr, Hmmr, Fshb, Slc7a7, Fut2, Tgif1, Rasa3, Taf1d, Clptm1, Tmco1,
Redic1, Exosc7, Sycp1, Rfx8, Inhbb, Plcb1, Rbbp4, Fancg, Topors, Acox1, Ntf3, Dcaf15, Slc35c1, Poc1a, Tnfrsf11a, Cep19, Gata4, Myc, Ubn2, Pcsk4, Agt, Postn, Prf1, Wt1, Kdm5b,
Srd5a1, Tial1, Cables1, Lhfpl2, Kit, Sohlh2, Nr5a1, Cav1, Lmna, Hsf1, Pcyt1b, Cks2, Alppl2, Stat6, Astl, Prl, Bnc1, Hoxa11, Pah, Figla, Prr19, Pde4d, Brwd1, Setd6, Aatf,
Bsg, Kansl3, Gja1, Brk1, Dhx8, Taf1c, Eda, Thoc3, Leat1, Dnaja2, Nrip1, Mitf, Atm, Prkra, Fmn2, Flna, Rxfp1, Tbx3, Lbh, H3f3a, Ythdf2, Lin28a, Polr3h, Clpp, Cdh1,
Calcrl, Cdk2, Nsmf, Ptpn6, Mcrs1, Inhba, Foxo3, Ccnb1ip1, Celf1, Nbn, Cd9, Tnf, Jade1, Gadd45a, Trappc2l, Wnt6, Celsr1, Spo11, Resf1, Tmem203, Fus, Dmc1, Ldoc1, Pabpn1l, Grm1,
Eef2k, Spag6l, Nifk, Ooep, Efna5, Nlrp5, Igf2r, Hcar1, Msh5, Rora, Cyp7b1, Terb1, Wdr62, Fkbp4, Aff1, Camk2g, Mbd1, Lcn2, Gt(ROSA)26Sor, Lhcgr, Safb, Ybx2, Pcsk6, Dscam, Isy1,
Pappa, Mbtps1, Csf2, Aqp8, Vgf, Ap3b1, Gnrhr, Antxr2, Emx1, Tusc2, Abca1, Cog1, Rad54l2, Dpy19l1, Inha, Izumo1r, Tbcb, Nos1, Hmx3, Mmaa, Tsn, Gnl1, Notch3, Taf5, Fanci,
Kpna1, Usp1, Sp4, Etv5, Exosc2, Tcf23, Nup93, Agpat1, Thoc7, Cdc14b, Dctn6, Kitl, Trp73, Parp12, Rad21l, Kdm3b, Cdx2, Kif6, Kcnj6, Mta2, Abca2, Nhlh2, Prl8a2, Nobox, Meioc,
Adamts2, Akr1a1, Comt, Ezhip, H3f3b, Clic4, Gsx1, Nr1h3, Ankrd31, Bub1b, Gpr3, Zbtb7b, Arid4a, Ewsr1, Mcl1, Reln, Ddx20, Scaper, Sycp2l, Ywhae, Chaserr, Pax8, Trim59, Camsap3, Pfkfb4,
Kash5, Zp3, Kmt2c, Gal3st1, Zcwpw1, E2f4, Zfp157, Sptb, Zscan10, Prop1, Pkd1l2, Dhcr24, Stk36, Ptprs, E330023G01Rik, Syce1, Arnt, Timp1, Tent5a, Areg, Prdm1, Kpna2, Lif, Aaas, Nlrp4f,
Abcg5, Il2rb, Stat5b, Adgrd1, Gsn, Ncoa3, Cfap276, Tiparp, Bmi1, Cdc20, Zfx, Dcn, Fgg, Agtpbp1, Tnfaip6, Frmd5, Trp63, Wdr48, Vegfa, Hk1, Cdc23, Lfng, Adcyap1, Fzd4, Prlr,
Prl4a1, Kif19a, Tsx, Ptgs2, Dazap1, Setx, Ifng, Mrc1, Mdm2, Brca2, Trappc9, Ghr, Gata5, Mybl1, Zeb1, Arhgdia, Gpr149, 1700028K03Rik, Lgr4, Mir9-3, Trim37, Pax6, Wdr11, Ccdc180, Trip13,
Tmprss6, Terc, Atp7a, Kif11, Ank, Sting1, Chd7, Clspn, Smarcb1, Sox17, Dppa4, Alx3, Tcl1, Lpp, Oas1d, Wnt3a, Nr1d1, Dsg3, Rec114, Nup107, Mark2, Kpna7, Cacna2d2, Clock, Fbxo43,
Zp2, Lhx3, Rint1, Esr1, Camk4, Tshr, Tyrp1, Swsap1, Tlr3, Chst8, Per2, Gm20517, Tmc7, Dusp7, Sgpl1, Arid5b, Samd4, Rnf114, Tex12, Mtcl1, Fam227b, Galt, Oca2, Prkaa1, Uchl1,
Ube2q1, Anxa7, Rit1, Sart3, Lrig3, Cyp27b1, Sohlh1, Fancc, Nek1, C1ql2, Adad2, Insl3, 4930590J08Rik, Cpeb1, Smad3

Gene set: MP_ABNORMAL_FEMALE_REPRODUCTIVE_SYSTEM_PHYSIOLOGY
any functional anomaly of the female organs associated with producing offspring
Exact source: MP:0003699
